# positive regulation of G2/MI transition of meiotic cell cycle (GO:0110032)

Organism: Rattus norvegicus
Source: miEAA, GO Annotations indirect mature

microRNAs (1):
rno-miR-15b-5p
